positive regulation of acrosomal vesicle exocytosis
Macaca mulatta, Gene Ontology annotations

Any process that activates or increases the frequency, rate or extent of acrosomal vesicle exocytosis.

Identifier: GO:2000368
Synonyms: positive regulation of acrosome exocytosis
Parent terms: is a positive regulation of calcium ion-dependent exocytosis; is a positive regulation of reproductive process; is a regulation of acrosomal vesicle exocytosis
Regulates: positively regulates acrosomal vesicle exocytosis
Aspect: biological process
Evidence codes: IEA electronic annotation

Genes annotated directly (1):
- HYAL3 (hyaluronidase 3): involved in, IEA
